# Antennal ionotropic receptors (IR-ANT)

Organism: Drosophila melanogaster
Source: FlyBase gene groups

Members (14):
- Ir21a (Ionotropic receptor 21a)
- Ir31a (Ionotropic receptor 31a)
- Ir40a (Ionotropic receptor 40a)
- Ir41a (Ionotropic receptor 41a)
- Ir60a (Ionotropic receptor 60a)
- Ir64a (Ionotropic receptor 64a)
- Ir68a (Ionotropic receptor 68a)
- Ir75a (Ionotropic receptor 75a)
- Ir75b (Ionotropic receptor 75b)
- Ir75c (Ionotropic receptor 75c)
- Ir75d (Ionotropic receptor 75d)
- Ir76a (Ionotropic receptor 76a)
- Ir84a (Ionotropic receptor 84a)
- Ir92a (Ionotropic receptor 92a)

Identifier: FBgg0000055
Parent terms: subgroup of Ionotropic receptors (IR)
